Organism: Homo sapiens
Source: Harmonizome dataset HMDB Metabolites of Enzymes
Set type: metabolite
Association: protein-metabolite associations by manual literature curation
Measurement: association by literature curation

Genes (34):
APOE CEL LIPC MTTP CPT1A DGAT2 MOGAT2 APOC3 APOA4 LIPG CES1 MOGAT1 LIPA PNLIPRP1 CPT1B SLC27A1 APOB PNLIPRP2 MGLL P4HB APOA5 APOA1 PNPLA3 MOGAT3 PLB1
CD36 LPL CPT2 LIPE PNLIP CETP LIPF DGAT1 PNPLA4

Gene set: TG(24:0/22:4(7Z,10Z,13Z,16Z)/20:4(8Z,11Z,14Z,17Z))
Link: http://www.hmdb.ca/metabolites/HMDB47528
